# non-syndromic X-linked intellectual disability 46

Organism: Homo sapiens
Source: Rat Genome Database disease ontology annotations
Evidence codes: IAGP association of genotype and phenotype

A non-syndromic X-linked intellectual disability characterized by moderate intellectual disability in most patients that has material basis in hemizygous mutation in a region on chromosome Xq25-q26.

Genes annotated directly (1):
- ARHGEF6 (Rac/Cdc42 guanine nucleotide exchange factor 6): IAGP from ClinVar PMID:25741868

Identifier: DOID:0112055
Synonyms: INTELLECTUAL DISABILITY, X-LINKED 46; MRX46; XLID46; X-linked intellectual developmental disorder 46; X-linked mental retardation 46
Parent terms: is a non-syndromic X-linked intellectual disability; is a X-linked recessive disease
